Glial cytoplasmic inclusion
Homo sapiens, Enrichr library Jensen COMPARTMENTS

Set type: proteins located in a subcellular compartment
Resource: http://compartments.jensenlab.org/

Genes (95):
NDRG1 ABHD5 IDI1 MBP CP TNFRSF13B HBQ1 FUS ATP2B3 SHC2 SUMF2 TRIM72 DCTN1 LXN UNG EEF2 RABEP1 SUMO1 RUNX3 TSHZ1 SLC17A6 MDK NOSIP ASNS SNCAIP
SNCG GUCY2D MAP1B TCN2 GRM7 INA RPS15A ESD GUCY1B1 GATA3 MAPT PANK2 SNCA IDI2 RBFOX3 SNCB PPM1G SP1 HBA2 GPR37 SMUG1 TMEM132D LRRK2 PRKN RPL23
ARL6IP1 FABP9 COQ2 UBQLN2 GYPC CDK5 PHF20 SQSTM1 NR4A3 CEP57 GOLM1 GUCA1A NBR1 PGM1 NUB1 GABARAPL2 GCDH C9orf72 PNP TARDBP NIFK SPG11 HMGB2 HDAC6 PGD
PGM2 FBXO7 PACRG YWHAQ PLEKHA3 THPO CHMP2B EMILIN1 KLK6 GPT GUCY1A1 NUP62 TPPP CPSF4 GUCY1A2 NDUFAB1 OPTN GLO1 NPTN HAPLN1
